positive regulation of interleukin-1 beta production
Homo sapiens, Gene Ontology annotations

Any process that activates or increases the frequency, rate, or extent of interleukin-1 beta production.

Identifier: GO:0032731
Synonyms: positive regulation of IL-1 beta production; up regulation of interleukin-1 beta production; up-regulation of interleukin-1 beta production; upregulation of interleukin-1 beta production
Parent terms: is a regulation of interleukin-1 beta production; is a positive regulation of interleukin-1 production
Regulates: positively regulates interleukin-1 beta production
Aspect: biological process
Evidence codes: IDA direct assay; IEA electronic annotation; IGI genetic interaction; IMP mutant phenotype; ISS sequence or structural similarity; NAS non-traceable author statement

Genes annotated directly (52):
- TLR8 (toll like receptor 8): involved in, IDA PMID:33718825
- AGER (advanced glycosylation end-product specific receptor): involved in, IEA; ISS (occurs in cerebral cortex) PMID:22406537
- PANX1 (pannexin 1): involved in, IDA PMID:17036048
- RELA (RELA proto-oncogene, NF-kB subunit): acts upstream of, IDA PMID:27203220
- NAIP (NLR family apoptosis inhibitory protein): involved in, NAS PMID:21918512
- FZD5 (frizzled class receptor 5): involved in, ISS (occurs in cerebral cortex neuron); IEA
- IFI16 (interferon gamma inducible protein 16): involved in, IDA PMID:21575908
- NLRP3 (NLR family pyrin domain containing 3): involved in, IDA PMID:15030775; IDA PMID:16407889; IDA PMID:17483456; IDA PMID:18403674; 9 more
- LGALS9 (galectin 9): involved in, IDA (occurs in peripheral blood mononuclear cell) PMID:20209097
- CARD8 (caspase recruitment domain family member 8): involved in, IDA PMID:15030775
- NLRP1 (NLR family pyrin domain containing 1): involved in, IDA PMID:33243852; IDA PMID:7642516; ISS; IEA
- TNF (tumor necrosis factor): involved in, IDA (occurs in synovial cell) PMID:31124343
- IFNG (interferon gamma): involved in, ISS (occurs in microglial cell)
- USP50 (ubiquitin specific peptidase 50): acts upstream of or within, IMP PMID:28094437 | involved in, IEA
- PYDC1 (pyrin domain containing 1): involved in, IGI with PYCARD PMID:12656673; IEA
- STMP1 (short transmembrane mitochondrial protein 1): involved in, ISS
- GBP5 (guanylate binding protein 5): involved in, IMP PMID:22461501; IEA
- INAVA (innate immunity activator): involved in, IMP PMID:28436939
- STAT3 (signal transducer and activator of transcription 3): involved in, IGI with RNAcentral:URS00004E0808_9606, IL6 (occurs in peripheral blood mononuclear cell; part of positive regulation of cytokine production involved in inflammatory response) PMID:31886314
- NOD2 (nucleotide binding oligomerization domain containing 2): involved in, IDA PMID:15107016; IMP PMID:21040358; IEA
- MALT1 (MALT1 paracaspase): involved in, IMP (occurs in dendritic cell) PMID:22267217
- CASP1 (caspase 1): involved in, IDA PMID:11432859; IMP PMID:11536016; IDA PMID:11821383; IDA PMID:15030775; 8 more
- F2RL1 (F2R like trypsin receptor 1): involved in, IDA PMID:15155775
- JAK2 (Janus kinase 2): involved in, ISS (occurs in microglial cell); IEA
- MIR206 (microRNA 206): involved in, IDA (occurs in microglial cell; part of positive regulation of neuroinflammatory response) PMID:27277332
- MYD88 (MYD88 innate immune signal transduction adaptor): involved in, IDA PMID:33718825
- LILRA2 (leukocyte immunoglobulin like receptor A2): involved in, IDA (occurs in monocyte) PMID:12393390
- AZU1 (azurocidin 1): involved in, IDA PMID:12465046
- NLRP2 (NLR family pyrin domain containing 2): involved in, IDA PMID:15030775
- NLRC4 (NLR family CARD domain containing 4): involved in, IGI with UniProtKB:P10749, CASP1 PMID:15882992; NAS PMID:21918512; IEA
- TYROBP (transmembrane immune signaling adaptor TYROBP): involved in, ISS (part of response to axon injury; occurs in microglial cell; part of microglial cell activation involved in immune response); IEA
- APP (amyloid beta precursor protein): involved in, IGI with UniProtKB:Q62151 (occurs in cerebral cortex) PMID:22406537
- PYCARD (PYD and CARD domain containing): involved in, IDA PMID:15030775; IDA PMID:16037825; NAS PMID:21918512; IMP (occurs in dendritic cell) PMID:22267217; 3 more
- LILRA5 (leukocyte immunoglobulin like receptor A5): involved in, IDA (occurs in monocyte) PMID:12393390; IDA (occurs in peripheral blood mononuclear cell) PMID:19009525
- IL6 (interleukin 6): involved in, IGI with RNAcentral:URS00004E0808_9606 (occurs in peripheral blood mononuclear cell; part of positive regulation of cytokine production involved in inflammatory response) PMID:31886314
- LPL (lipoprotein lipase): involved in, ISS (occurs in macrophage); IEA
- CLEC7A (C-type lectin domain containing 7A): involved in, IDA (occurs in dendritic cell) PMID:22267217
- RIPK2 (receptor interacting serine/threonine kinase 2): involved in, IDA PMID:11432859
- MIR144 (microRNA 144): involved in, IDA (occurs in macrophage derived foam cell) PMID:24733347
- CASP8 (caspase 8): involved in, IMP (occurs in dendritic cell) PMID:22267217
- P2RX7 (purinergic receptor P2X 7): involved in, IDA PMID:17036048; IDA PMID:18089587; IEA
- WNT5A (Wnt family member 5A): involved in, IMP PMID:18174455; ISS (occurs in cerebral cortex neuron); IEA
- ORM1 (orosomucoid 1): involved in, IDA PMID:8774350; IEA
- AIM2 (absent in melanoma 2): involved in, IDA PMID:19158675; IDA PMID:19158676; IDA PMID:19158679; IDA PMID:24630722; 1 more
- IL17A (interleukin 17A): acts upstream of or within, IDA (causally upstream of positive regulation of inflammatory response; occurs in nasopharyngeal epithelial cell; has input IL1B) PMID:29734196
- TRIM16 (tripartite motif containing 16): involved in, IMP PMID:16575408
- ORM2 (orosomucoid 2): involved in, IDA PMID:8774350; IEA
- NLRP12 (NLR family pyrin domain containing 12): involved in, NAS PMID:12019269
- MEFV (MEFV innate immunity regulator, pyrin): involved in, IDA PMID:16037825; IEA
- CCL19 (C-C motif chemokine ligand 19): involved in, ISS
- TLR4 (toll like receptor 4): involved in, IDA PMID:11432859; ISS; IEA
- CCL3 (C-C motif chemokine ligand 3): involved in, ISS

Genes annotated directly: involved in, ISS; IEA (6):
CD36, ISL1, HSPB1, EGR1, TLR6, GSDMD

Genes annotated directly: involved in, IEA (5):
CAMP HK1 HMGB1 NOD1 SMAD3

Complexes and other annotated entities (6):
- Pyrin inflammasome: involved in, IDA PMID:16037825
- NLRC4 inflammasome: involved in, NAS PMID:21918512
- Caspase-1 complex: involved in, NAS PMID:26599267
- Amyloid-beta protein 42 oligomeric complex: involved in, IDA (occurs in entorhinal cortex) PMID:20739563; IGI with UniProtKB:P22725, UniProtKB:Q9EQD0 (occurs in cerebral cortex neuron) PMID:21857966; IGI with UniProtKB:Q9QUN7 (occurs in mononuclear phagocyte; has input IL1B) PMID:22198949; IDA (occurs in microglial cell; part of microglial cell activation) PMID:28912710
- NLRP1 inflammasome: involved in, IDA PMID:7642516
- AIM2 inflammasome: involved in, IDA PMID:24630722
